# hsa-miR-4327

Organism: Homo sapiens
Source: Harmonizome dataset TargetScan Predicted Conserved microRNA Targets
Set type: microRNA
Association: target gene-microRNA associations predicted using conserved miRNA seed sequences
Measurement: association by computational motif search

Genes (174):
CABYR, CALCR, YBX1, FBXO30, CMSS1, SCG5, ZC3H12C, CETN2, RC3H1, RGS17, IGF1R, ZNF644, PUM1, CNKSR2, SPIN1, SOX2, ATOSA, FOSL2, SIN3A, CPSF6, ATP2B1, TIMP2, SLC5A3, HOXA3, CCNYL1,
NAP1L4, BAG5, SPRY1, ARK2C, GABPA, CHRNE, SYT6, GRIA4, FMR1, DDX18, EPB41L1, FOXJ3, STRN, PLCB1, UBE2E2, UBXN4, GATAD2B, CCNY, SLC37A2, ORAI3, RPS6KA3, HPGD, PLXNA2, CHIC1, CFAP263,
CC2D1A, C2orf68, ZNF770, SV2B, KCNJ2, BCLAF3, LARP4B, R3HDM1, NCOA4, ONECUT2, SLCO3A1, OTUD1, TSHZ1, SPTBN1, STAG2, PHF6, CDK5R1, DENND11, SALL1, RORA, FOXP2, AP3M1, ZNF75D, ZDHHC9, ROBO2,
ITM2A, TBX15, TUB, ZNF879, INCA1, HEXIM1, NFYA, ABHD13, NEUROG2, NTRK2, SPRED1, ZBTB34, NHSL3, RPS6KB1, GPHA2, PDE12, MAPK6, SLC25A43, JMY, DACH1, MECOM, PRRX1, MAP3K1, YAF2, ELAPOR1,
HIF1AN, CSGALNACT1, TAF4, RIMS1, UBN2, TIPE3, NEFM, BCL11A, RASSF3, SMARCD2, ESRRA, GABRA1, KLHL15, C6orf120, CREBBP, ZDHHC7, UBXN7, SCN2A, SLF2, KPNA4, TPD52, SEMA3G, VOPP1, SHISAL1, FGD4,
ENAH, KLF12, GGCX, TCF20, GATAD2A, CSNK1A1, NCAM2, OCIAD1, USP31, AGAP1, SCN1A, SLC25A26, SLC27A4, WAC, XPNPEP3, ANTXR2, SHC3, YTHDF3, CLEC16A, LRATD1, CILK1, ZIC1, TNRC6B, PCGF3, AMMECR1L,
FMN1, LIMD2, TLK1, MAF, EDARADD, SERBP1, PLXNA1, GAB1, AKT3, MPRIP, POU2F1, HNRNPU, TMEM185B, ZFHX3, TMEM237, IGF2BP1, PEG10, CNOT6L, AKAP13, NFIB, MTF1, DAAM2, NCAM1, NFASC

Link: http://www.targetscan.org/cgi-bin/targetscan/vert_70/targetscan.cgi?mirg=hsa-miR-4327
